SERPINA7 (Homo sapiens): relations recorded in curated interaction databases

SERPINA7 interacts with DHFR2 (IntAct/BioGRID) [PMID 26186194, 28514442, 33961781]; ERF (BioGRID) [PMID 26186194, 33961781]; FN1 (BioGRID) [PMID 23750785]; MIA3 (IntAct/BioGRID) [PMID 26186194, 28514442, 33961781]; PTEN (BioGRID) [PMID 32249768]; RIPK4 (IntAct/BioGRID) [PMID 26972000]; RPN2 (BioGRID) [PMID 36168628]; RTL8C (IntAct/BioGRID) [PMID 26186194, 28514442]; SLC16A2 (HPRD) [PMID 12871948].